D-alanine catabolic process
Xenopus tropicalis, Gene Ontology annotations

The chemical reactions and pathways resulting in the breakdown of D-alanine.

Identifier: GO:0055130
Synonyms: (2R)-2-aminopropanoic acid catabolic process
Parent terms: is a D-amino acid catabolic process
Aspect: biological process
Evidence codes: IBA biological aspect of ancestor

Genes annotated directly (1):
- dao (D-amino-acid oxidase): involved in, IBA
